tendon cell
Drosophila melanogaster, FlyBase phenotype annotations (phenotypic class, or the anatomical structure affected)

Epidermal cell that forms part of one end a muscle and connects it to an attachment site (Schweitzer et al., 2010). It attaches to a muscle cell via a myotendinous junction composed of hemiadherens junctions and extracellular matrix (Schweitzer et al., 2010). The attachment of the tendon cell to the cuticle relies on interdigitating hemidesmosomes in this cell that are closely associated with tonofibrils embedded in the cuticle.

Identifier: FBbt:00005090
Synonyms: EMA cell; epidermal muscle attachment cell; tenocyte
Parent terms: is a epidermal cell; part of somatic muscle
Child terms with annotated genes: adult tendon cell (1); embryonic/larval tendon cell (1)

Genes whose perturbation gives this phenotype (13):
- Act88F (Actin 88F): Act88F<6> PMID:10523499
- br (broad): br<rbp-1> PMID:10547365
- Ced-12 (Ced-12): Ced-12<19F3> (embryonic stage) PMID:24046451
- Delta (delta): Delta<unspecified> PMID:10549289
- how (held out wings): how<stru-3R-3> PMID:10549289
- LamC (Lamin C): LamC<LC58> (P-stage) PMID:22982669
- mam (mastermind): mam<unspecified> PMID:10549289
- mbl (muscleblind): mbl<E27> PMID:9520330; mbl<E2> PMID:9520330; mbl<E16> PMID:9520330
- mys (myospheroid): mys<11> (embryonic stage) PMID:10821759
- qsm (quasimodo): qsm<F17fs> (pupal stage) PMID:33545042
- rhea (rhea): rhea<unspecified> PMID:12408808; rhea<unspecified> (embryonic stage) PMID:12408808
- shot (short stop): shot<unspecified> (embryonic stage 17) PMID:19409984; shot<unspecified> PMID:22764224
- Tsp (Thrombospondin): Tsp<8R> PMID:17314133

Further genes annotated to more specific terms (2):
CG32121, form3
